Relations of Homo sapiens SLC4A5 in MSigDB transcription factor motif sets, through Pathway Commons

SLC4A5 has its expression controlled by PITX2; ZNF384.